Organism: Caenorhabditis elegans
Source: WormBase phenotype annotations

Genes whose perturbation gives this phenotype (7):
- bec-1 (Beclin homolog): (RNAi) WBPaper00041209
- drp-1 (Dynamin-1-like protein drp-1): (RNAi) WBPaper00041209
- eat-3 (Dynamin-like GTPase OPA1, mitochondrial): (RNAi) WBPaper00041209
- fzo-1 (Transmembrane GTPase fzo-1): (RNAi) WBPaper00041209
- glp-1 (glp-1/Notch intracellular domain): (allele) WBPaper00029334
- pink-1 (Serine/threonine-protein kinase pink-1, mitochondrial): (RNAi) WBPaper00041209
- unc-51 (Serine/threonine-protein kinase unc-51): (RNAi) WBPaper00041209

Phenotype: mitochondrial DNA repair variant
Any variation in the process of restoring mitochondrial DNA after damage.
Identifier: WBPhenotype:0002120
Parent terms: is a DNA repair variant
